Organism: Danio rerio
Source: FishEnrichr library GO Biological Process 2018
Set type: genes annotated to a Gene Ontology biological process

Genes (51):
arhgdia, arhgdig, cdc42ep1a, cdc42ep1b, cdc42ep2, cdc42ep3, cdc42ep5, gna12a, LOC100330257, LOC100537765, rab18a, rab18b, rab1aa, rab1ab, rab1ba, rab1bb, rab21, rab22a, rab32a, rab32b, rab33a, rab34a, rab34b, rab39ba, rab39bb,
rab3da, rab3db, rab4b, rab5aa, rab5ab, rab5b, rab5c, rab6ba, rab6bb, rab7b, rhobtb1, rhobtb2a, rhobtb2b, rhoca, rhocb, rhot1a, rhot1b, rhoua, rhoub, rnd3a, rnd3b, si:ch211-171h4, si:dkey-263f15, usp8, zgc:162171,
zgc:171927

Gene set: Ras protein signal transduction (GO:0007265)
